# negative regulation of protein localization to ciliary membrane

Organism: Sus scrofa
Source: Gene Ontology annotations
Aspect: biological process
Evidence codes: IEA electronic annotation

Any process that stops, prevents or reduces the frequency, rate or extent of protein localization to ciliary membrane.

Genes annotated directly (2):
- ARRB1 (arrestin beta 1): involved in, IEA
- GRK2 (G protein-coupled receptor kinase 2): involved in, IEA

Identifier: GO:1903568
Synonyms: down regulation of protein localisation in ciliary membrane; down regulation of protein localisation to ciliary membrane; down regulation of protein localization in ciliary membrane; down regulation of protein localization to ciliary membrane; down-regulation of protein localisation in ciliary membrane; down-regulation of protein localisation to ciliary membrane
Parent terms: is a negative regulation of protein localization to cilium; is a regulation of protein localization to ciliary membrane; is a negative regulation of protein localization to cell periphery; is a negative regulation of protein localization to membrane
Regulates: negatively regulates protein localization to ciliary membrane
